Organism: Homo sapiens
Source: DGIdb

Targets (6):
- APEX1 (apurinic/apyrimidinic endodeoxyribonuclease 1): DTC
- BAZ2B (bromodomain adjacent to zinc finger domain 2B): DTC
- EHMT2 (euchromatic histone lysine methyltransferase 2): DTC
- GFER (growth factor, augmenter of liver regeneration): DTC
- KDM4A (lysine demethylase 4A): DTC
- KDM4E (lysine demethylase 4E): DTC

Compound: GALLIC ACID METHYL ESTER
